Organism: Rattus norvegicus
Source: Rat Genome Database disease ontology annotations
Evidence codes: IAGP association of genotype and phenotype; ISO sequence orthology; ISS sequence or structural similarity

Genes annotated directly (14):
- Ap3d1 (adaptor related protein complex 3 subunit delta 1): ISO from CTD
- Rab38 (RAB38, member RAS oncogene family): IAGP PMID:19897744
- Hps3 (HPS3, biogenesis of lysosomal organelles complex 2 subunit 1): ISO from CTD; ISO PMID:11455388; ISO from ClinVar PMID:11590544
- Bloc1s6 (biogenesis of lysosomal organelles complex 1 subunit 6): ISO from CTD; ISO from ClinVar PMID:10610180
- Hps1 (HPS1, biogenesis of lysosomal organelles complex 3 subunit 1): ISO from ClinVar PMID:10631210
- Hps5 (HPS5, biogenesis of lysosomal organelles complex 2 subunit 2): ISO from CTD; ISO from ClinVar PMID:12548288; ISO PMID:15296495
- Ccl5 (C-C motif chemokine ligand 5): ISO PMID:19729668
- Rab38<ru>: IAGP PMID:19897744
- Hps4 (HPS4, biogenesis of lysosomal organelles complex 3 subunit 2): ISO from CTD; ISO PMID:11836498; ISO from ClinVar PMID:12664304; 2 more
- Hps6 (HPS6, biogenesis of lysosomal organelles complex 2 subunit 3): ISO from CTD; ISO from ClinVar PMID:12548288; ISO PMID:12548288; 1 more
- Ap3b1 (adaptor related protein complex 3 subunit beta 1): ISO PMID:11056055; ISO PMID:11861280; ISO PMID:12125811; 1 more
- Bloc1s3 (biogenesis of lysosomal organelles complex-1, subunit 3): ISO from CTD; ISO from ClinVar PMID:25741868
- Cxcr4 (C-X-C motif chemokine receptor 4): disease progression, ISO PMID:25347450
- Dtnbp1 (dystrobrevin binding protein 1): ISO from CTD; ISO PMID:12923531

Genes annotated directly: ISS from MouseDO (6):
- Bloc1s4 (biogenesis of lysosomal organelles complex 1 subunit 4)
- Bloc1s5 (biogenesis of lysosomal organelles complex 1 subunit 5)
- Kxd1 (KxDL motif containing 1)
- Rabggta (Rab geranylgeranyltransferase subunit alpha)
- Slc7a11 (solute carrier family 7 member 11)
- Vps33a (VPS33A core subunit of CORVET and HOPS complexes)

Further genes annotated to more specific terms (2):
- Etv6 (ETS variant transcription factor 6)
- Rab27a (RAB27A, member RAS oncogene family)

Disease: Hermansky-Pudlak syndrome
A syndrome characterized by oculocutaneous albinism, bleeding problems due to platelet storage pool defect, visual impairment and lysosomal accumulation of ceroid lipofuscin.
Identifier: DOID:3753
Synonyms: Hermanski-Pudlak syndrome; HPS
Parent terms: is a platelet storage pool deficiency; is a Inherited Blood Coagulation Disease; is a Syndromic Oculocutaneous Albinism
Child terms with annotated genes: Hermansky-Pudlak syndrome 1 (9); Hermansky-Pudlak syndrome 2 (2); Hermansky-Pudlak syndrome 3 (1); Hermansky-Pudlak syndrome 4 (1); Hermansky-Pudlak syndrome 5 (1); Hermansky-Pudlak syndrome 6 (1); Hermansky-Pudlak syndrome 7 (1); Hermansky-Pudlak syndrome 8 (1); Hermansky-Pudlak syndrome 9 (1); Hermansky-Pudlak syndrome 10 (1); Hermansky-Pudlak syndrome 11 (1)
